Organism: Rattus norvegicus
Source: miEAA, GO Annotations indirect mature

microRNAs (1):
- rno-miR-30b-5p

microRNA set: chorio-allantoic fusion (GO:0060710)
